cAMP-dependent protein kinase regulator activity
Sus scrofa, Gene Ontology annotations

Modulation of the activity of the enzyme cAMP-dependent protein kinase.

Identifier: GO:0008603
Synonyms: 3',5' cAMP-dependent protein kinase regulator activity; 3',5'-cAMP-dependent protein kinase regulator activity; adenosine 3',5'-cyclophosphate-dependent protein kinase regulator activity; cyclic AMP-dependent protein kinase regulator activity
Parent terms: is a protein kinase regulator activity
Child terms with annotated genes: cAMP-dependent protein kinase inhibitor activity (9)
Aspect: molecular function
Evidence codes: IEA electronic annotation; ISS sequence or structural similarity

Genes annotated directly (4):
- PRKAR2B (protein kinase cAMP-dependent type II regulatory subunit beta): enables, IEA
- PRKAR1A (protein kinase cAMP-dependent type I regulatory subunit alpha): enables, IEA; ISS
- PRKAR2A (protein kinase cAMP-dependent type II regulatory subunit alpha): enables, IEA
- PRKAR1B (protein kinase cAMP-dependent type I regulatory subunit beta): enables, IEA

Further genes annotated to more specific terms (5):
PJA2, PKIA, PKIB, PKIG, RAB13
